Acholinesterasemia
Homo sapiens, Rat Genome Database disease ontology annotations

Identifier: DOID:9000459
Parent terms: is a inherited metabolic disorder
Evidence codes: IAGP association of genotype and phenotype

Genes annotated directly (2):
- BCHE (butyrylcholinesterase): IAGP from ClinVar PMID:10446378; IAGP from ClinVar PMID:18300943; IAGP from ClinVar PMID:25741868
- CASK (calcium/calmodulin dependent serine protein kinase): IAGP from ClinVar PMID:25741868
